Gene list: maintenance of apical/basal cell polarity
Species: Homo sapiens
Database: Harmonizome dataset GO Biological Process Annotations 2023
Description: Retaining the established polarization of a cell along its apical/basal axis. (Gene Ontology, GO_0035090)
Link: http://amigo.geneontology.org/amigo/term/GO_0035090
Set type: biological process
Association: gene-biological process associations from curated gene annotations
Measurement: association by literature curation

Genes (9):
- NHERF1 (NHERF family PDZ scaffold protein 1)
- CRB2 (crumbs cell polarity complex component 2)
- PDZD11 (PDZ domain containing 11)
- LIN7C (lin-7 cell polarity scaffold C)
- PDCD6IP (programmed cell death 6 interacting protein)
- LIN7B (lin-7 cell polarity scaffold B)
- WDR1 (WD repeat domain 1)
- LIN7A (lin-7 cell polarity scaffold A)
- ANK1 (ankyrin 1)
